congenital myasthenic syndrome 13
Rattus norvegicus, Alliance of Genome Resources disease annotations

A congenital myasthenic syndrome characterized by autosomal recessive inheritance of proximal muscle weakness, decremental response to repeated nerve stimulation in EMG studies, and favorable response to acetylcholinesterase inhibitors that has material basis in compound heterozygous mutation in the DPAGT1 gene on chromosome 11q23.

Identifier: DOID:0110676
Synonyms: CMS13; CMSTA2; congenital myasthenic syndrome 13 with tubular aggregates; congenital myasthenic syndrome with tubular aggregates 2
Parent terms: is a autosomal recessive disease; is a congenital myasthenic syndrome
Evidence codes: IEA electronic annotation

Associated genes (1):
- Dpagt1 (dolichyl-phosphate N-acetylglucosaminephosphotransferase 1): implicated via orthology, IEA based on DPAGT1 (Hsa)
